Organism: Rattus norvegicus
Source: Rat Genome Database disease ontology annotations
Evidence codes: ISO sequence orthology

Genes annotated directly (1):
- Tchh (trichohyalin): ISO from OMIM; ISO from ClinVar PMID:25741868

Disease: Uncombable Hair Syndrome 3
Identifier: DOID:9003784
Synonyms: UHS3
Parent terms: is a Uncombable Hair Syndrome
